# cellular response to lipoteichoic acid

Organism: Gallus gallus
Source: Gene Ontology annotations
Aspect: biological process
Evidence codes: IEA electronic annotation

Any process that results in a change in state or activity of a cell (in terms of movement, secretion, enzyme production, gene expression, etc.) as a result of a lipoteichoic acid stimulus; lipoteichoic acid is a major component of the cell wall of gram-positive bacteria and typically consists of a chain of glycerol-phosphate repeating units linked to a glycolipid anchor.

Genes annotated directly (1):
- MAPK14 (mitogen-activated protein kinase 14): involved in, IEA

Identifier: GO:0071223
Synonyms: cellular response to LTA
Parent terms: is a response to lipoteichoic acid; is a cellular response to molecule of bacterial origin; is a cellular response to oxygen-containing compound
